8-oxo-dGDP phosphatase activity
Homo sapiens, Gene Ontology annotations

Catalysis of the reaction 8-oxo-dGDP + H2O = 8-oxo-dGMP + phosphate.

Identifier: GO:0044715
Parent terms: is a nucleoside diphosphate phosphatase activity
Aspect: molecular function
Evidence codes: EXP inferred from experiment; IBA biological aspect of ancestor; IDA direct assay; IEA electronic annotation

Genes annotated directly (3):
- NUDT15 (nudix hydrolase 15): enables, EXP PMID:22556419; IBA
- NUDT18 (nudix hydrolase 18): enables, EXP PMID:22556419; IDA PMID:22556419; IBA; IEA
- NUDT5 (nudix hydrolase 5): enables, EXP PMID:17052728; IDA PMID:19699693; IDA PMID:21389046; IEA
